Organism: Homo sapiens
Source: Enrichr library Orphanet Augmented 2021
Set type: genes associated with a disease
Resource: http://www.orphadata.org/

Genes (101):
ACTL6B, ADAM11, APC2, APLP1, ASPNAT, ATP1A3, ATP1B2, ATP2B3, ATP6V1G2, BRSK1, BRSK2, BSN, CA11, CACNA1B, CACNG7, CALY, CAMKV, CASKIN1, CCDC136, CDK5R2, CELF5, CERS1, CHD5, CHRNA4, CLVS2,
CNTN2, CRHR1, CSPG5, DLGAP3, DPYSL5, ELAVL3, ENHO, ENO2, FBXL16, FSD1, GABRD, GABRG2, GDF1, GNG3, GRIK5, HAPLN2, HPCAL4, HRH3, JPH3, JPH4, KCNC1, KCNJ4, KCNJ9, KCNK9, KCNN1,
KCNQ2, KIF1A, KIF5A, KIF5C, LGI3, LINGO1, LRRC4B, MAPK8IP2, MAST1, MMD2, MPP2, MYT1, NCAN, NEFL, NLGN3, NSG2, NXPH1, PACSIN1, PDZD4, PIANP, PRKCG, PRR36, PSD2, RAB3A, RAB6B,
RASGEF1C, RIMS3, RIT2, RNF157, SCRT1, SEPTIN3, SHISA7, SLC12A5, SLC8A2, SMIM45, SNAP91, SNCB, SULT4A1, SYNGR3, SYP, SYT3, TMEM151A, TMEM151B, TMEM179, TMEM59L, TRIM9, TTBK1, TUBB4A, VSTM2B, ZCCHC12,
ZDHHC22

Gene set: Primary dystonia, DYT4 type ORPHA:98805
